CTNS
Homo sapiens, miEAA, miRTarBase mature

microRNAs (38):
- hsa-miR-124-3p
- hsa-miR-1281
- hsa-miR-129-5p
- hsa-miR-1297
- hsa-miR-1343-3p
- hsa-miR-150-5p
- hsa-miR-1976
- hsa-miR-23a-5p
- hsa-miR-23b-5p
- hsa-miR-26a-5p
- hsa-miR-26b-5p
- hsa-miR-3157-5p
- hsa-miR-320a-3p
- hsa-miR-3680-3p
- hsa-miR-4279
- hsa-miR-4465
- hsa-miR-450b-5p
- hsa-miR-4691-3p
- hsa-miR-4714-3p
- hsa-miR-4722-3p
- hsa-miR-507
- hsa-miR-557
- hsa-miR-5571-5p
- hsa-miR-5697
- hsa-miR-660-3p
- hsa-miR-6727-3p
- hsa-miR-6736-3p
- hsa-miR-6742-3p
- hsa-miR-6772-3p
- hsa-miR-6783-3p
- hsa-miR-6787-3p
- hsa-miR-6791-3p
- hsa-miR-6819-3p
- hsa-miR-6829-3p
- hsa-miR-6852-5p
- hsa-miR-6877-3p
- hsa-miR-7106-3p
- hsa-miR-939-3p
